Gene list: eosinophilia
Species: Homo sapiens
Database: Harmonizome dataset GeneRIF Biological Term Annotations
Set type: biological term
Association: gene-biological term associations from literature-supported statements describing functions of genes
Measurement: association by literature curation

Genes (25):
- ABCB1 (ATP binding cassette subfamily B member 1)
- ABL1 (ABL proto-oncogene 1, non-receptor tyrosine kinase)
- CCL11 (C-C motif chemokine ligand 11)
- CCL17 (C-C motif chemokine ligand 17)
- CEP85L (centrosomal protein 85L)
- CHIC2 (cysteine rich hydrophobic domain 2)
- EPX (eosinophil peroxidase)
- ETV6 (ETS variant transcription factor 6)
- FIP1L1 (factor interacting with PAPOLA and CPSF1)
- IDO1 (indoleamine 2,3-dioxygenase 1)
- IL12B (interleukin 12B)
- IL25 (interleukin 25)
- IL2RA (interleukin 2 receptor subunit alpha)
- IL33 (interleukin 33)
- IL4 (interleukin 4)
- IL5 (interleukin 5)
- IL5RA (interleukin 5 receptor subunit alpha)
- PDGFRA (platelet derived growth factor receptor alpha)
- PDGFRB (platelet derived growth factor receptor beta)
- PTGDS (prostaglandin D2 synthase)
- RNASE2 (ribonuclease A family member 2)
- SIGLEC8 (sialic acid binding Ig like lectin 8)
- TNFRSF4 (TNF receptor superfamily member 4)
- TNFSF4 (TNF superfamily member 4)
- TP63 (tumor protein p63)
